# oxidoreductase activity, acting on paired donors, with incorporation or reduction of molecular oxygen, another compound as one donor, and incorporation of one atom of oxygen

Organism: Bos taurus
Source: Gene Ontology annotations
Aspect: molecular function
Evidence codes: IEA electronic annotation

Catalysis of an oxidation-reduction (redox) reaction in which hydrogen or electrons are transferred from each of two donors, and one atom of oxygen is incorporated into one donor.

Genes annotated directly (1):
- CYP27A1 (cytochrome P450 family 27 subfamily A member 1): enables, IEA

Further genes annotated to more specific terms (5):
- CMAH (cytidine monophospho-N-acetylneuraminic acid hydroxylase)
- DEGS2 (delta 4-desaturase, sphingolipid 2)
- FA2H (fatty acid 2-hydroxylase)
- TYR (tyrosinase)
- TYRP1 (tyrosinase related protein 1)

Identifier: GO:0016716
Parent terms: is a monooxygenase activity; is a oxidoreductase activity, acting on paired donors, with incorporation or reduction of molecular oxygen
Child terms with annotated genes: tyrosinase activity (2); CMP-N-acetylneuraminate monooxygenase activity (1); cholesterol 26-hydroxylase activity (1); fatty acid 2-hydroxylase activity (1); sphingolipid C4-monooxygenase activity (1)
